DISEASES Curated Gene-Disease Association Evidence Scores
Organism: Homo sapiens
Source: Harmonizome
disease gene evidence scores by manual literature curation

iron metabolism disease: CP
sly syndrome: GUSB
  A mucopolysaccharidosis characterized by a deficiency of the lysosomal enzyme beta-glucuronidase resulting in the inability to degrade glucuronic acid-containing glycosaminoglycans. (Human Disease Ontology, DOID_12803)
aarskog-scott syndrome: FGD1
  A monogenic disease affects a person's height, muscles, skeleton, genitals, and appearance of the face. (Human Disease Ontology, DOID_6683)
lafora disease: EPM2A, NHLRC1
  OMIM mapping confirmed by DO. [SN]. (Human Disease Ontology, DOID_3534)
duane retraction syndrome: CHN1
  OMIM mapping confirmed by DO. [SN]. (Human Disease Ontology, DOID_12557)
epidermolytic hyperkeratosis: KRT1, KRT10
  OMIM mapping confirmed by DO. [SN]. (Human Disease Ontology, DOID_4603)
polycystic kidney disease: PKD1, PKD2, PKHD1
  An autosomal dominant disease characterized by the presence of multiple cysts located_in the kidney resulting from ciliopathy that disrupts the function of primary cilium. (Human Disease Ontology, DOID_898)
exostosis: EXT1, EXT2, TRPS1
  A hyperostosis that involves formation of new bone on the surface of preexisting bone. (Human Disease Ontology, DOID_203)
cherubism: SH3BP2
  OMIM mapping confirmed by DO. [SN]. (Human Disease Ontology, DOID_1856)
unverricht-lundborg syndrome: CSTB
  OMIM mapping confirmed by DO. [LS]. (Human Disease Ontology, DOID_3535)
alkaptonuria: HGD
  An amino acid metabolic disorder that involves phenylalanine and tyrosine metabolism with the accumulation of homogentisic acid, a toxic tyrosine byproduct. (Human Disease Ontology, DOID_9270)
krabbe disease: GALC
  OMIM mapping confirmed by DO. [SN]. (Human Disease Ontology, DOID_10587)
cd40 ligand deficiency: CD40LG
  A combined T cell and B cell immunodeficiency that is a X-linked immunodeficiency with hyperimmunoglobulin M (XHIM) affecting isotype switching and is caused by the absence of CD40 ligand which is normally expressed on activated CD4+ T cells. Individuals with this mutation are unable to switch from IgM to IgG, IgA and IgE. (Human Disease Ontology, DOID_0060022)
purine-pyrimidine metabolic disorder: DPYD, HPRT1
  An inherited metabolic disorder involving dysfunction of purine and pyrimidine metabolism. (Human Disease Ontology, DOID_653)
hair follicle neoplasm: CTNNB1
diaphragm disease: GATA4, ZFPM2
  A muscular disease that is located_in the diaphragm. (Human Disease Ontology, DOID_10481)
chordoma: TBXT
  A notochordal cancer that derives_from cellular remnants of the notochord. (Human Disease Ontology, DOID_3302)
complement factor i deficiency: CFI
  OMIM mapping confirmed by DO. [SN]. (Human Disease Ontology, DOID_0050419)
cerebral creatine deficiency syndrome: GATM
hyperkalemic periodic paralysis: SCN4A
  OMIM mapping confirmed by DO. [SN]. (Human Disease Ontology, DOID_14451)
autoimmune disease of central nervous system: MBP
  An autoimmune disease of the central nervous system. (Human Disease Ontology, DOID_0060004)
polycythemia vera: JAK2, TET2
pfeiffer syndrome: FGFR1, FGFR2
  An acrocephalosyndactylia that has_material_basis_in mutations in the FGFR1 and FGFR2 gene which results_in premature fusion located_in skull. (Human Disease Ontology, DOID_14705)
impaired renal function disease: AQP2, AVPR2
familial periodic paralysis: CACNA1S, SCN4A
demyelinating disease: CYP27B1, HLA-DRB1, IL2RA, IL7R, TNFRSF1A
autoimmune disease of cardiovascular system: HLA-B
  A hypersensitivity reaction type II disease that is the abnormal functioning of the immune system that causes your immune system to produce antibodies or T cells against cells and/or tissues in the cardiovascular system. (Human Disease Ontology, DOID_0060051)
primary hyperoxaluria: AGXT, GRHPR
  OMIM mapping confirmed by DO. [SN]. (Human Disease Ontology, DOID_2977)
vitelliform macular dystrophy: BEST1, PRPH2
  A macular degeneration that can cause progressive vision loss, it is characterized by the disruption of cells in a small area near the center of the retina, the macula. (Human Disease Ontology, DOID_0050661)
monilethrix: DSG4, KRT81, KRT83, KRT86
  OMIM mapping confirmed by DO. [SN]. (Human Disease Ontology, DOID_0050472)
